# cytokinin 9-beta-glucosyltransferase activity

Organism: Arabidopsis thaliana
Source: Gene Ontology annotations
Aspect: molecular function
Evidence codes: IDA direct assay

Catalysis of the reaction: 6-alkylaminopurine + UDP-D-glucose = 6-alkylamino-9-beta-D-glucosylpurine + H+ + UDP. This reaction is an N-glucosylation event.

Genes annotated directly (2):
- UGT76C1 (UDP-glucosyl transferase 76C1): enables, IDA PMID:15342621
- UGT76C2 (UDP-glucosyl transferase 76C2): enables, IDA PMID:15342621

Identifier: GO:0080062
Parent terms: is a UDP-glucosyltransferase activity
